Set: monovalent inorganic cation transmembrane transporter activity
Species: Homo sapiens
Database: Harmonizome dataset GO Molecular Function Annotations
Description: Catalysis of the transfer of a inorganic cations with a valency of one from one side of a membrane to the other. Inorganic cations are atoms or small molecules with a positive charge that do not contain carbon in covalent linkage. (Gene Ontology, GO_0015077)
Link: http://amigo.geneontology.org/amigo/term/GO:0015077
Set type: molecular function
Association: gene-molecular function associations from curated gene annotations
Measurement: association by literature curation

Genes (348):
ABCC9 SLC1A7 KCNIP1 KCNA4 KCNS2 KCNH3 SLC6A14 RHCE SLC8A2 ABCC8 SLC9A1 ATP12A SLC6A1 SLC18A2 ASIC1 COX6B2 KCNE5 SLC9A8 HPN ATP5MC3 SLC9D1 ATP6V1C1 DMAC2L ABCB11 ATP6V1A
ATP6V1B2 SLC9A3 ATP1A4 SLC44A1 SLC6A19 SLC5A2 SLC13A3 KCNJ11 UQCRFS1 ATP1B1 HTR3A KCNT1 ATP1B2 MT-CYB SLC6A3 SLC8A1 KCNE1 KCNA1 KCNIP3 KCNMB3 SLC36A3 ATP6V0D1 SCN11A COXFA4 MT-ATP8
COX8A SLC23A2 ATP5PD OAZ3 SLC24A3 KCNE3 COX7A1 SLC1A1 SLC9B2 FXYD4 KCNH7 SLC28A1 KCNH5 UQCRQ SLC24A1 KCNB2 KCNC4 SLC47A1 SLC36A2 SLC10A4 AQP1 SLC10A2 SLC24A5 COX6B1 KCNN3
KCNE2 COX15 SLC9A9 KCNJ6 ATP6V0B ATP1A2 KCNIP4 KCNH1 KCNJ9 SLC22A5 ATP6V1B1 SCN3B ATP1A3 KCNG3 NALCN COX7B2 KCNMB1 SLC3A2 KCNH4 KCNV1 SLC13A4 COX6A1 SCN1B SCN3A COX4I1
KCNK12 ATP5F1B SLC4A5 KCNMA1 COX5A KCNJ10 ATP6V0A1 KCNC1 KCNMB4 KCNG4 KCNQ5 KCNB1 ASIC3 ATP5MC1 UQCRH SLC6A7 SLC5A5 SLC4A8 KCNJ4 SLC6A9 KCNK15 SLC1A6 COX8C KCNK10 CCT8L2
UQCR10 SHROOM2 SCNN1G ATP5PO SCN7A RHCG SCN1A ATP5MG SLC4A4 ATP5PF SLC22A2 KCNN1 CNGB3 SLC6A18 KCNQ4 AOC1 SLC24A2 SLC13A5 KCNS1 SCNN1B KCND3 ATP4B SCNN1D KCNK9 SLC10A5
SCN2B SLC11A2 ATP6V0A2 SURF1 KCND2 SLC18A3 SLC9A4 COX10 SLC10A6 KCNK1 KCNJ12 SCN4A SLC38A1 KCNA5 MT-ATP6 PKD2L1 UQCRC1 KCNA7 KCNU1 KCNA10 KCNN4 ATP6V0E1 COX11 CNGA2 CYB5A
SLC9C1 KCNS3 NNT ATP5F1A KCNK3 SLC10A3 KCNH6 SLC6A17 SLC13A2 COX7A2L SLC1A5 KCNC2 ATP6V1E2 KCNK17 SLC4A9 KCNQ1 SLC4A10 KCNK7 SLC11A1 ATP6AP1L SLC44A2 CNGA4 KCNJ2 SLC22A4 KCNAB3
KCNG2 SLC4A7 TMEM38A SLC13A1 SLC6A16 SLC1A3 REST ATP6V1H SCN10A ATP6V1F SLC4A11 SLC9A5 KCNMB2 TRPM5 KCNA3 SLC6A4 KCNK4 KCNJ3 KCNF1 SLC9A2 ATP6V0E2 SCNN1A KCNA2 KCNIP2 KCNK5
KCNAB1 KCNJ14 HCN3 SCN5A SLC12A2 SLC17A4 KCNAB2 SLC17A2 HCN1 KCNJ5 KCNJ16 AZIN2 SLC6A2 COX5B KCNN2 SLC36A1 SLC20A2 KCNK2 COX7A2 CNGA3 ASIC5 KCNK18 ATP5PB SLC9A6 KCNK16
ATP1A1 CNGA1 TMEM38B ATP6V0C ATP1B3 MT-CO2 COX4I2 SLC22A16 SLC9A7 KCNQ3 ATP5ME MTMR6 SLC6A11 SLC23A1 ATP6V1G1 KCNA6 SLC28A2 SLC20A1 SLC10A1 SCN8A ATP6V0A4 SCN9A SLC17A7 KCNT2 SLC9B1
KCNH8 SLC6A12 ATP6V1E1 SLC5A6 SLC6A5 TRAPPC10 KCNE4 SLC34A3 ATP5F1E ATP1B4 ATP6V1G2 KCNJ13 ATP6V0D2 SLC28A3 KCNC3 UQCR11 RHD SCN4B COX6C SLC6A13 SLC22A3 FXYD2 SLC6A6 SLC6A20 ATP5MGL
KCND1 MT-CO3 COA6 TRPM2 PKD2 ASIC2 ASIC4 KCNQ2 SLC5A7 HCN4 COX7B COX6A2 TCIRG1 KCNK13 COX7C ATP6AP1 SLC17A3 SLC9C2 ATP6V1G3 SLC8A3 KCNG1 KCNJ1 KCNJ15 SLC6A15 SLC1A2
ATP6V1C2 SCN2A KCNH2 SLC24A4 SLC5A1 CNGB1 SLC1A4 KCNK6 ATP5F1D HCN2 KCNV2 SLC34A2 RHBG RHAG ATP5F1C SLC6A8 SLC32A1 SLC8B1 SLC22A1 KCNJ8 ATP4A ATP5MC2 MT-CO1
